Organism: Macaca mulatta
Source: Gene Ontology annotations
Aspect: biological process
Evidence codes: IBA biological aspect of ancestor; IEA electronic annotation

Genes annotated directly (6):
- HAS2 (hyaluronan synthase 2): involved in, IBA; IEA
- EXT2 (exostosin glycosyltransferase 2): involved in, IEA
- FUT9 (fucosyltransferase 9): involved in, IEA
- EXT1 (exostosin glycosyltransferase 1): involved in, IEA
- HAS1 (hyaluronan synthase 1): involved in, IBA
- HAS3 (hyaluronan synthase 3): involved in, IBA; IEA

Further genes annotated to more specific terms (13):
- NHLRC1 (NHL repeat containing E3 ubiquitin protein ligase 1)
- GYG2 (glycogenin 2)
- GYS1 (glycogen synthase 1)
- GYS2 (glycogen synthase 2)
- NR1D1 (nuclear receptor subfamily 1 group D member 1)
- EPM2A (EPM2A glucan phosphatase, laforin)
- PGM2 (phosphoglucomutase 2)
- GBE1 (1,4-alpha-glucan branching enzyme 1)
- UGP2 (UDP-glucose pyrophosphorylase 2)
- GYG1 (glycogenin 1)
- PPP1R3C (protein phosphatase 1 regulatory subunit 3C)
- ACADM (acyl-CoA dehydrogenase medium chain)
- AGL (amylo-alpha-1, 6-glucosidase, 4-alpha-glucanotransferase)

GO term: polysaccharide biosynthetic process
The chemical reactions and pathways resulting in the formation of a polysaccharide, a polymer of many (typically more than 10) monosaccharide residues linked glycosidically.
Identifier: GO:0000271
Synonyms: glycan biosynthesis; glycan biosynthetic process; polysaccharide anabolism; polysaccharide biosynthesis; polysaccharide formation; polysaccharide synthesis
Parent terms: is a polysaccharide metabolic process; is a macromolecule biosynthetic process; is a carbohydrate biosynthetic process
Child terms with annotated genes: glucan biosynthetic process (13)
